# Interleukin signaling pathway

Organism: Homo sapiens
Source: PANTHER Pathway, Enrichment Map gene sets

Genes (85):
AKT1, AKT2, AKT3, ARAF, BRAF, CDKN1A, CDKN1B, CHUK, CXCL8, CXCR1, CXCR2, ELK1, ELK3, ELK4, FOS, FOXO3, GSK3B, IKBKB, IL10, IL10RA, IL10RB, IL11, IL11RA, IL12RB1, IL12RB2,
IL13, IL13RA1, IL13RA2, IL15, IL15RA, IL18, IL1A, IL2, IL20RA, IL21, IL23A, IL2RA, IL2RB, IL3RA, IL4, IL4R, IL5, IL5RA, IL6, IL6R, IL6ST, IL7, IL9, IRS1, IRS2,
JAK3, MAPK1, MAPK15, MAPK3, MAPK6, MAPK7, MAPKAPK2, MKNK1, MKNK2, MTOR, MYC, NOS3, NRAS, PDPK1, PIK3CA, PIK3CB, RAF1, RPS6KA1, RPS6KA2, RPS6KA3, RPS6KA6, SHC1, SLA2, SOS1, SOS2,
SPI1, SPIC, SRF, STAT1, STAT2, STAT3, STAT4, STAT5A, STAT5B, STAT6

Identifier: P00036
